# DNA cytosine deamination

Organism: Homo sapiens
Source: Harmonizome dataset GO Biological Process Annotations 2023
Set type: biological process
Association: gene-biological process associations from curated gene annotations
Measurement: association by literature curation

The removal of an amino group from a cytosine residue in DNA, forming a uracil residue. (Gene Ontology, GO_0070383)

Genes (9):
- AICDA (activation induced cytidine deaminase)
- APOBEC3A (apolipoprotein B mRNA editing enzyme catalytic subunit 3A)
- APOBEC3B (apolipoprotein B mRNA editing enzyme catalytic subunit 3B)
- APOBEC3C (apolipoprotein B mRNA editing enzyme catalytic subunit 3C)
- APOBEC3D (apolipoprotein B mRNA editing enzyme catalytic subunit 3D)
- APOBEC3F (apolipoprotein B mRNA editing enzyme catalytic subunit 3F)
- APOBEC3G (apolipoprotein B mRNA editing enzyme catalytic subunit 3G)
- APOBEC3H (apolipoprotein B mRNA editing enzyme catalytic subunit 3H)
- CDADC1 (cytidine and dCMP deaminase domain containing 1)

Link: http://amigo.geneontology.org/amigo/term/GO_0070383
